# Mitten deformity

Organism: Homo sapiens
Source: DisGeNET, all sources
Class: Congenital Abnormality

Score 0.1 to 0.3 (6):
- COL7A1 (collagen type VII alpha 1 chain)
- DSP (desmoplakin)
- LAMA3 (laminin subunit alpha 3)
- LAMB3 (laminin subunit beta 3)
- LAMC2 (laminin subunit gamma 2)
- MMP1 (matrix metallopeptidase 1)

Score below 0.1, mostly text-mined (1):
- TGFB1 (transforming growth factor beta 1)

UMLS: C1969236
